# ZNF607 (zinc finger protein 607)

Organism: Homo sapiens
Source: ChEA3 tissue library, innate immunity
Content: genes co-expressed with the factor in samples of this tissue

Co-expressed genes (300):
CBX5, NUCKS1, HLTF, DHX40, TP53BP1, EML5, SMC3, RPRD1A, DENND5B, ZNF608, SCRN1, AP2B1, PCBP2, NAP1L1, CEP290, MAGI3, CKAP5, PTPN11, MATR3, CASD1, CBX1, ATP2B4, ZNF606, FNBP1L, GPAM,
SEPTIN11, MSL1, MPDZ, PRRC2B, NBEA, G3BP2, ZFP90, AFDN, DACH1, LRP6, TOX3, PPP1R9A, FBXO45, USP22, NONO, ZIC3, TRIM37, MCC, RUFY3, PPP2R5E, TOP2B, PIP4K2B, LRRC4C, DENR, ASXL3,
NSD3, ATRNL1, HACD3, TMEM47, APP, FAT3, ZKSCAN1, ERBB4, ANKRD50, SEPTIN7, ABI2, TENM3, SMARCC2, MAGI1, FIGN, CEP97, SPTBN1, MYEF2, DZIP1, LRCH2, IFT54, KCTD3, GOLGA2P10, PRKCI, RFX3,
KIF1B, PEG3, TTC3, LRP2, SOX9, STOX2, ADGRL3, USP47, DYNC1LI2, ADGRB3, MTCL1, ZNF711, FZD3, NTRK2, TMTC4, ROBO1, NR3C2, PARD3B, ZNF532, GLI3, POU3F4, MAP6, PREPL, GRIA3, MYH10,
BICD1, KLHL23, LNPK, KIF21A, SCN3A, ADGRL2, CASC3, EGLN1, TMEM178B, MSI2, GAB1, COL4A5, COL11A1, EFNB2, CLCN3, ARHGAP35, RCN2, KDM1A, BSN, WNK3, RP3-403A15.5, ACBD5, DCC, SNAPC3, PCDHA6,
WNT3, UNC119B, WASF3, ILDR2, ZMYND11, ZNF354C, SERBP1, TNKS, TRIM2, IRS1, ANK2, ZFHX4, NINL, QKI, PTPN21, CACNA2D1, NUDT3, YES1, ZFYVE9, CTNND2, CRACD, RELN, COPG2, HMGN1, KIAA1549L,
CNTN4, RBFOX2, STK39, ZNF558, RABGAP1, RSBN1, LIFR, CXXC4, PDE3A, KATNAL1, PNMA2, MAP2, ARK2C, MAP1B, KCNQ3, PAX3, POU3F2, ARL10, ERC2, SCAMP1, ENAH, CLVS2, ATAD1, GRIA4, PARD3,
ADGRA3, PTPN13, FBXO11, PIK3R3, GREB1L, STAU2, SPAST, OGA, MID1, PCDHGB7, KIF5C, PREX2, SLC12A2, SACS, KIF3A, RSF1, CAMK4, ADCY1, SET, RUNX1T1, VGLL3, GPRASP2, TMEM200C, VANGL2, ZIC5,
ABAT, PBX1, PHF6, ADAM22, GOLGA6L9, ZNF536, EXD2, TMEFF1, CSRNP3, NOS1AP, CCDC102B, CSNK2A1, LRP4, CRB2, TENM1, TM9SF3, PLXNA2, CASK, ZIC1, SLC30A9, KIF5A, FSTL5, PHF14, EPHA5, SOX4,
IPO9, DCX, ZNF664, KIAA1549, ROBO2, TCAF1, ZFP1, SGCB, ENOX1, ADCYAP1R1, DCLK1, FLRT3, PGAP1, EDNRB, YWHAZ, PCDHB10, GPM6B, CADM3, KLF12, NOVA2, YAP1, BCL9, ST8SIA1, KDM3A, RORA,
KDM5B, NOL4, NEO1, PFN2, CELSR2, ELMOD1, ZIC4, HDAC2, MBOAT2, PCDH17, FHOD3, GSK3B, GFRA1, LRATD1, CMTM4, PCDH18, CADM2, UNC5D, LGR4, WWTR1, PPFIA2, CRISPLD1, SOX11, NRG3, ELAPOR2,
SLC39A10, HTATSF1, SPRY1, TJP1, ELAVL2, CXADR, MTCL3, CHL1, PDZRN3, PODXL, AKAP6, ZNF260, MEGF10, PPP1R3C, SEPTIN3, B3GALNT1, THSD7A, ZEB1, RCOR2, LIMCH1, PNMA1, DLG5, FAT4, DCLK2, ALKBH8
